L-arginine biosynthetic process
Saccharomyces cerevisiae S288C, Gene Ontology annotations

The chemical reactions and pathways resulting in the formation of arginine, 2-amino-5-(carbamimidamido)pentanoic acid.

Identifier: GO:0006526
Synonyms: arginine anabolism; arginine biosynthesis; arginine formation; arginine synthesis
Parent terms: is a arginine metabolic process; is a glutamate family amino acid biosynthetic process
Aspect: biological process
Evidence codes: IBA biological aspect of ancestor; IDA direct assay; IEA electronic annotation; IGI genetic interaction; IMP mutant phenotype; RCA reviewed computational analysis; TAS traceable author statement

Genes annotated directly (11):
- ARG1 (argininosuccinate synthase): involved in, IMP PMID:2897249; IEA; IBA; RCA
- ARG2 (acetyl-CoA:L-glutamate N-acetyltransferase): involved in, IDA PMID:11553611; IBA; IEA; RCA
- ARG3 (ornithine carbamoyltransferase): involved in, IMP PMID:2897249; IBA; IEA; RCA
- ARG4 (argininosuccinate lyase ARG4): involved in, IDA PMID:4578972; IEA; IBA; RCA
- ARG56 (bifunctional acetylglutamate kinase/N-acetyl-gamma-glutamyl-phosphate reductase): involved in, TAS PMID:12603335; IEA; IBA; RCA
- ARG7 (glutamate N-acetyltransferase): involved in, IEA; RCA
- ARG8 (acetylornithine transaminase): involved in, TAS PMID:12603335; IBA; IEA; RCA
- CPA1 (carbamoyl-phosphate synthase (glutamine-hydrolyzing) CPA1): involved in, IDA PMID:206535; IMP PMID:9290206; IBA; IEA; 1 more
- CPA2 (carbamoyl-phosphate synthase (glutamine-hydrolyzing) CPA2): involved in, IDA PMID:206535; IMP PMID:8626695; IBA; IEA; 1 more
- ORT1 (Ort1p): involved in, IMP PMID:8798783
- RPN11 (proteasome regulatory particle lid subunit RPN11): involved in, IGI with ARG2, ARG8 PMID:20550582

Complexes and other annotated entities (2):
- N-acetylglutamate synthase NAGS/NAGK complex: involved in, IDA PMID:11553611
- Carbamoyl-phosphate synthase arginine-specific: involved in, IDA PMID:206535; RCA
